Organism: Mus musculus
Source: MSigDB 2026.2.Mm, Mammalian Phenotype Ontology

Members (5):
- Atoh7 (atonal bHLH transcription factor 7)
- Mapk8 (mitogen-activated protein kinase 8)
- Nrl (neural retina leucine zipper gene)
- Prph2 (peripherin 2)
- Rorb (RAR-related orphan receptor beta)

Gene set: MP_INCREASED_RETINA_CONE_CELL_NUMBER
greater number of one of the photoreceptor cell types in the retina, in which the photopigment is in invaginations of the cell membrane of the outer segment
Exact source: MP:0008445
